Cell type: Monocyte, Ectocervix
Species: Homo sapiens
Database: CellMarker 2.0
Cell Ontology: CL:0000576
Papers: Distinct populations of antigen-specific tissue-resident CD8+ T cells in human cervix mucosa. JCI insight 2021 (PMID 34156975)
Tissue: Ectocervix
Condition: normal

Marker genes (1):
- HLA-DRA (major histocompatibility complex, class II, DR alpha): experiment (PMID 34156975)
